oligodendrocyte differentiation
Homo sapiens, miEAA, miRPathDB GO Biological process mature

microRNAs (5):
- hsa-miR-133b
- hsa-miR-200c-3p
- hsa-miR-205-5p
- hsa-miR-9-3p
- hsa-miR-9-5p
